GO term: response to nutrient levels
Species: Caenorhabditis elegans
Database: Gene Ontology annotations
Description: Any process that results in a change in state or activity of a cell or an organism (in terms of movement, secretion, enzyme production, gene expression, etc.) as a result of a stimulus reflecting the presence, absence, or concentration of nutrients.
Identifier: GO:0031667
Parent terms: is a response to stimulus
Child terms with annotated genes: response to nutrient (1); nitrogen utilization (1); cellular response to nutrient levels (28); response to food (13); response to starvation (60); response to caloric restriction (4)
Aspect: biological process
Evidence codes: IBA biological aspect of ancestor

Genes annotated directly (1):
- F54B3.1 (Protein SZT2): involved in, IBA

Further genes annotated to more specific terms (79):
- pcm-1 (Protein-L-isoaspartate O-methyltransferase)
- gcn-2 (Eukaryotic translation initiation factor 2-alpha kinase gcn-2)
- W07E11.1 (glutamate synthase (NADH))
- jun-1 (BZIP domain-containing protein;Transcription factor jun-1)
- nhr-62 (NR LBD domain-containing protein;Nuclear hormone receptor family member nhr-62)
- vps-41 (Vacuolar protein sorting-associated protein 41 homolog)
- fos-1 (Transcription factor fos-1)
- bckd-1B (2-oxoisovalerate dehydrogenase subunit beta, mitochondrial)
- F56C9.10 (BCAS3 WD40 domain-containing protein)
- sesn-1 (Sestrin homolog)
- daf-16 (Forkhead box protein O)
- nhr-209 (Nuclear hormone receptor family member nhr-209)
- aakg-2 (CBS domain-containing protein)
- mef-2 (MEF2 transcription factor homolog)
- goa-1 (Guanine nucleotide-binding protein G(o) subunit alpha)
- T07F12.4 (Protein kinase domain-containing protein)
- aakg-1 (CBS domain-containing protein)
- nhr-207 (Nuclear receptor)
- hif-1 (Hypoxia-inducible factor 1;PAS domain-containing protein)
- hlh-3 (Helix-loop-helix protein 3)
- pak-1 (Serine/threonine-protein kinase pak-1)
- aak-1 (5'-AMP-activated protein kinase catalytic subunit alpha-1)
- cat-2 (Biopterin-dependent aromatic amino acid hydroxylase family profile domain-containing protein;Tyrosine 3-monooxygenase)
- max-2 (Serine/threonine-protein kinase max-2;non-specific serine/threonine protein kinase)
- nhr-154 (Nuclear hormone receptor family member nhr-154)
- cup-4 (Acetylcholine receptor-like protein cup-4)
- mod-1 (Serotonin-gated chloride channel mod-1)
- cul-1 (Cullin-1)
- atg-5 (Autophagy-related protein 5)
- tmem-135 (Transmembrane protein 135 homolog)
- nhr-153 (Nuclear hormone receptor family member nhr-153)
- gcn-1 (TOG domain-containing protein)
- ola-1 (Obg-like ATPase 1)
- npp-18 (Nucleoporin SEH1)
- ipla-2 (Intracellular phospholipase A2)
- mlk-1 (Mitogen-activated protein kinase kinase kinase mlk-1)
- nhr-136 (Nuclear hormone receptor family member nhr-136;Nuclear receptor domain-containing protein)
- Y105C5A.24 (Protein kinase domain-containing protein)
- aakg-4 (CBS domain-containing protein)
- eat-16 (RGS domain-containing protein;Regulator of G-protein signaling 7)
- pck-3 (phosphoenolpyruvate carboxykinase (GTP))
- mxl-3 (Protein mxl-3)
- aho-3 (Alpha/beta hydrolase domain-containing protein aho-3)
- aak-2 (5'-AMP-activated protein kinase catalytic subunit alpha-2)
- prmt-1 (Protein arginine N-methyltransferase 1)
- dop-3 (Dopamine receptor 3)
- ZC247.1 (63 kDa sperm flagellar membrane protein)
- pak-2 (Serine/threonine-protein kinase pak-2)
- mtm-3 (Phosphatidylinositol-3,5-bisphosphate 3-phosphatase MTMR3)
- cep-1 (Transcription factor cep-1)
- hlh-4 (Helix-loop-helix protein 4)
- pha-4 (Defective pharyngeal development protein 4)
- impt-1 (Protein IMPACT homolog)
- unc-51 (Serine/threonine-protein kinase unc-51)
- pck-1 (Phosphoenolpyruvate carboxykinase)
- atg-7 (Ubiquitin-like modifier-activating enzyme ATG7)
- pck-2 (Phosphoenolpyruvate carboxykinase)
- dgk-1 (Diacylglycerol kinase)
- dop-2 (Dopamine receptor 2)
- kgb-1 (GLH-binding kinase 1)
- lgg-1 (Protein lgg-1)
- nhr-206 (Nuclear receptor)
- aakg-3 (CBS domain-containing protein)
- ragc-1 (Ras-related GTP-binding protein C)
- nprl-3 (GATOR complex protein NPRL3)
- zyg-1 (putative serine/threonine-protein kinase zyg-1)
- raga-1 (GTP-binding protein)
- nlp-7 (Neuropeptide-like protein 7)
- mek-1 (Dual specificity mitogen-activated protein kinase kinase mek-1)
- nsy-1 (Mitogen-activated protein kinase kinase kinase nsy-1;mitogen-activated protein kinase kinase kinase)
- lgg-2 (Protein lgg;Protein lgg-2)
- nhr-208 (Nuclear Hormone Receptor family)
- F39C12.1 (GATOR2 complex protein MIO zinc-ribbon like domain-containing protein)
- dop-1 (Dopamine receptor 1)
- nprl-2 (Nitrogen permease regulator 2)
- hlh-2 (Helix-loop-helix protein hlh-2)
- epg-8 (MRG domain-containing protein)
- gpb-2 (Guanine nucleotide-binding protein subunit beta-2)
- bec-1 (Beclin homolog)
